actin filament debranching activity
Schizosaccharomyces pombe, Gene Ontology annotations

Binding to an actin filament and promoting the dissociation of an actin filament branch.

Identifier: GO:0140775
Synonyms: actin debranching activity
Parent terms: is a protein-containing complex destabilizing activity
Aspect: molecular function
Evidence codes: IDA direct assay

Genes annotated directly (1):
- adf1 (cofilin): enables, IDA PMID:19362000
